SRMS human kinase ARCHS4 coexpression
Homo sapiens, Enrichr library ARCHS4 Kinases Coexp

Set type: genes whose expression correlates most with the named gene across public RNA-seq samples
Resource: http://amp.pharm.mssm.edu/archs4

Genes (299):
PTPRU TMC4 SLC2A4RG PTPRF HMGB3P3 NDRG1 ANAPC2 LLGL2 SYTL2 TAS1R3 RP11-564A8.8 IRF2BP1 MCCC2 SIM2 MICD RP11-216L13.17 ACACA SYNGR2 PACS1 RAD23B MUC1 TRGV9 SLC52A2 EIF4G1 USP19
MESP1 AGR2 RP11-434I12.5 SCYL1 ELMO3 CNNM4 VSTM2A PMEPA1 ZBTB7B PLXNB2 RNF224 SF1 BLK BAZ2A SH3GLB2 TRIB1 VPS51 SLC39A7 SLC30A5 KRT19 MAZ ALOXE3 SNAPC4 FASN SCAF1
SSH3 GCN1 CACNA1B DVL1 ZBTB45P2 ATN1 MGAT4B SPINT1 INF2 FOXA1 EPN3 DYNLT2 IRAK1 ST14 SHROOM1 CCNP TDRD1 IQANK1 AP1B1 PPP1R14B PRAC1 PTGES2 TNRC18 SCRIB TRPM8
GRINA CLASRP CNOT12 PSMD3 JAG2 CDC42BPG SREBF1 CRYBG1 RARA SEC16A SSTR5 OR9N1P PLXNB3 RP11-681L4.2 REPIN1 PCNX3 SYMPK H4C10P ZMIZ2 CANT1 CRACR2B MAL2 MST1R VWA1 RP1-34B20.4
MLPH NPDC1 CBLC MEN1 CCDC63 FGFRL1 CTD-2666L21.1 LRFN4 GNB2 AFF1 LRP5 SYVN1 YKT6 CPSF1 STRN4 RERE ILRUN EPPK1 SPATA20 ARFGEF3 RP3-477O4.5 ESRRA DOP1B NKX6-3 PABPC1P7
CYB561 SEMA4B FSCN2 TBC1D9B PYCR1 EPS8L2 PLCB3 ZNF664 ARHGAP35 ESRP2 NHSL3 VWA2 BLTP2 H2AJ CACNA1H VAV2 PRPF8 IL17RC NELFB PPP1R26 NKX3-1 H4C8 JADE2 FBRS AKT1S1
BCL9L RP11-146E13.5 CAPN1 HOXA13 RPS6KA4 MAML3 GPR137 WWC1 AC234582.1 REXO1 EEF2 CLPTM1 FCRL3 SLC25A10 PRR12 TJP3 DIDO1 TMEM184A FLNB LARGE2 MYH14 HOXB13 TTLL12 PLEC FCRL1
ACP3 CBX4 RBBP8NL PRSS22 ZNF316 PYGO2 RP11-810K23.10 TMPRSS2 FCMR SLC4A2 C1orf116 ITPR3 EEF1A2 PRUNE2 SLC9A1 SPINDOC KLC2 NUMA1 CLDN4 LAMA5 IL4R LSR HSBP1L1 ADAM15 CORO1B
CLUH GRHL2 ALPG SMARCD2 INTS1 ENTPD2 HID1 ITGB4 TRIM31 RP13-93L13.1 SACK1H TRIM28 MYO1C PROM2 PRRC2B CDC42BPB WDR6 DAG1 LTBP3 JUP KRT18 SPON2 BCAM KRT8 SLC9A2
PPDPF RP11-482L11.1 RABL6 IHH CHRNA2 LRRC26 PRRC2A LAD1 CWH43 BOP1 AR USP8P1 NCOR2 FKBP4 DNAJC4 FBRSL1 CEP170B PTPN23 PNPLA7 SF3B2 SAPCD2 PAK4 OPLAH ZNF385B C9orf152
KLK2 SLC29A2 EVPL TMEM63B AGRN AKT1 CAMSAP3 SPTBN2 RAI1 SLC26A1 KDM2A RP11-40A7.2 TRRAP NACC1 GPRIN2 OR2B6 HNRNPA1P72 PIEZO1 CASZ1 RHPN1 UPF1 QSOX2 TRAF7 PLEKHN1 SLC45A3
STIP1 NAXD AXIN1 FAM53B PAX5 KRT80 HYOU1 MARK2 ARHGEF16 PIP4K2C SIPA1L3 RHOD WNK2 H1-0 U2AF2 MAML1 CDH1 THEM6 RAB1B CELSR1 DUS1L PKP3 ATG2A SH3RF1
